Gene list: abnormal cilium morphology
Species: Mus musculus (genes given as human orthologs)
Database: Harmonizome dataset MPO Gene-Phenotype Associations
Description: any structural anomaly of the specialized eukaryotic organelle that consists of a filiform extrusion of the cell surface; each cilium is bounded by an extrusion of the cytoplasmic (plasma) membrane, and contains a regular longitudinal array of microtubules, anchored basally in a centriole (Mammalian Phenotype Ontology, MP_0013202)
Link: http://www.informatics.jax.org/searches/Phat.cgi?id=MP:0013202
Set type: phenotype
Association: gene-phenotype associations from phenotyping studies of knockout mice
Measurement: association by various assays depending on phenotype

Genes (160):
ADGRG2, SLIRP, LRP8, WDPCP, GLIS3, ALMS1, IFT57, RXRB, TEKT3, FOXJ1, SELENOP, ENO4, PRSS21, NEURL1, PCDH15, SPEF2, MKKS, TPGS1, IFT54, KIF3A, TMF1, RFX3, AHR, KATNB1, SPMAP2,
GFY, BBS1, AKAP4, EGR4, BICC1, INTU, MEIG1, DNAH11, ATP1A4, SPAG6, CIMAP3, ING2, ESR1, PDZD7, SPINK2, ULK4, PKD2, IFT88, GNRHR, BBS2, CDK16, CADM1, NOTO, CNBD2, ADCY10,
INVS, SEPTIN12, VDAC3, CRB3, MYO6, CDH23, TTLL1, CNOT7, IFT38, CYP17A1, GOPC, FSHR, ARL6, ZFP42, GMCL1, TALDO1, TAF7L, HYDIN, FHL5, CELSR1, KIAA0586, TNP1, GRID2, PIP5K1A, NPHP1,
TEKT4, ZPBP, NSUN7, ROS1, RABL2A, PKHD1, PLA2G3, SLC26A8, ZIC3, SIRT1, SEPTIN4, NME5, KIF19, KRT19, TMPRSS3, CAMK4, MBD4, CCDC40, NECTIN2, CLIP1, HERC4, NUP210L, PTK7, FOXI1, BRWD1,
QKI, GPX4, DPCD, USH1G, DYNLT2, WDR35, DPY19L2, CSNK2A2, IFT172, BBS4, ODF1, SDCCAG8, MKS1, OAZ3, IDO1, ODF2, IGF1R, SPACA1, DNAH5, PRND, HOOK1, PKD1, TBX6, B9D1, DLL1,
PPP1CC, ATAT1, CUL4A, PMS2, RIMBP3, FGF10, PAX8, TNP2, TEKT2, OCA2, UBE2B, TTLL5, DYNC2LI1, NPHP3, NPC1, GRXCR1, ODAD2, WWTR1, C2CD3, TCTN2, SPAG16, AK7, GOLGA3, TMEM67, FOXN1,
CBY1, AGFG1, ATMIN, PICK1, TCTN1, KIF3B, IFT122, FKBP4, INPP5E, MNS1
